Organism: Homo sapiens
Source: Harmonizome dataset GeneRIF Biological Term Annotations
Set type: biological term
Association: gene-biological term associations from literature-supported statements describing functions of genes
Measurement: association by literature curation

Genes (11):
- IL2RA (interleukin 2 receptor subunit alpha)
- MAPT (microtubule associated protein tau)
- CX3CL1 (C-X3-C motif chemokine ligand 1)
- IL7R (interleukin 7 receptor)
- APOE (apolipoprotein E)
- ITGB3 (integrin subunit beta 3)
- HCRT (hypocretin neuropeptide precursor)
- CD6 (CD6 molecule)
- CCR5 (C-C motif chemokine receptor 5)
- GFAP (glial fibrillary acidic protein)
- DPYSL5 (dihydropyrimidinase like 5)

Gene set: neuritis
